# PROP1

Organism: Homo sapiens
Source: Harmonizome dataset JASPAR Predicted Human Transcription Factor Targets 2025
Set type: transcription factor
Association: target gene-transcription factor associations predicted using known transcription factor binding site motifs
Measurement: association by computational motif search

PROP paired-like homeobox 1. This gene encodes a paired-like homeodomain transcription factor in the developing pituitary gland. Expression occurs prior to and is required for expression of pou domain transcription factor 1, which is responsible for pituitary development and hormone expression. Mutations in this gene have been associated with combined pituitary hormone deficiency-2 as well as deficiencies in luteinizing hormone, follicle-stimulating hormone, growth hormone, prolactin, and thyroid-stimulating hormone. [provided by RefSeq, Sep 2011] (NCBI Entrez Gene Database, 5626)

Genes (2500):
H4C15, AKAP17A, ZDHHC4, API5, TMEM225B, H3C7, GYPE, CST8, SMUG1, OR8U1, KLB, OR2L3, OR4M2B, OR2L5, OR2L2, FSTL5, CD200R1, GSTP1, MTO1, CGAS, TSPAN19, FABP9, CPAMD8, TRPA1, COPS2,
GNAT3, PP2D1, NANOGNB, DDI2, LRRIQ1, RGS18, VN1R5, CFAP73, RFPL4AL1, UBE2E3, OR52N4, GYPB, TLCD3B, GPR22, RB1CC1, ATP1B2, DGKB, EPYC, DCAF8L2, ITGA10, ABCA10, SUCNR1, DEFB112, OR4K14, P2RY12,
BUB1B-PAK6, LRRC19, RFPL4A, XPOT, DMAC1, TTC1, CTR9, VPS72, MSR1, TRIM15, MEF2C, GLYAT, SUMO4, MYRFL, FKBP7, UGT2B10, KLRC2, MEP1A, LMO3, CLRN3, ICOS, OR14A16, GPR65, TFEC, HBB,
EIF2S3B, PCYOX1, IBSP, FPR1, SYT17, TRIP4, PCLAF, SPATA31A3, OR6C3, OR10AG1, ODAM, SCYL2, TECRL, GALNTL5, ATP5MGL, ANKFN1, CYLC2, ADAM20, TMEM212, OR6C74, CCDC54, MCTS1, HTN3, PLGLB1, OR8H2,
DEFB113, OMD, EBLN2, C8A, TMPRSS11E, DNAI7, BPNT1, NME9, CRISP3, EYS, CA13, IMPG1, CAPN7, NEUROD6, OR9K2, UGT2A1, A1CF, GABRR3, OR4L1, RRAGB, ZNF713, PCDHA8, OR6C6, ST6GALNAC5, DYDC2,
DYTN, PGCKA1, PLN, GMNC, CD160, HEBP2, IL15, OR5D13, OR4M1, DEFB114, DUS2, LURAP1L, GIMD1, MMP12, TEX50, RNASE9, CLDN23, OR2W3, ARHGEF33, ATP6V0D2, TMEM156, ANKRD30B, ANXA9, TMPRSS15, PCDHA5,
OR5L1, OR4C45, FUNDC2, ATF6, OR51A7, ETFRF1, BMX, EVI2B, ARHGEF9, IL2, TNPO1, OR1L8, PCDHGA12, SPMIP7, FAM229B, TRPS1, FCRLB, LYZL1, SEPTIN14, IL20RB, LRRC70, RRH, DLC1, DOT1L, AICDA,
OR4K13, PSKH2, KNL1, GOLGA8T, GOLGA8H, OR8I2, TRIM48, FANCD2, NAPSA, PRR23D2, UBXN8, HTR3E, KLRF1, SPTA1, SPATS2L, PCDHA11, GOLGA8N, ENTHD1, RBM33-DT, TRIM49D2, FGB, TERF2, ARHGAP15, DRC2, XAGE2,
UGT2B28, OR2M3, POSTN, GULP1, SPMIP10, MBNL2, HTN1, GRID2, COQ10A, TMPRSS11F, SLC38A1, RPL11, CUL4B, OR2A2, CPA4, OR4C6, COPS5, HSFY1, ZNF136, PPP2R3B, SLCO1B3, PCDHGA5, KLRC4-KLRK1, MED21, SLC5A12,
TIGIT, TRAF1, NBDY, CD101, GPR141, ANXA10, CDK1, OTOL1, OR5AL1, ARSG, SPDYE8, APBB1IP, MRPS30, SLITRK6, NAALADL2, LIPI, NHLH2, ACSS3, EHHADH, IGFL4, CRB1, CFH, LRRC37A3, NPVF, MGAT4C,
SCG2, ALG13, OR5T2, MINDY4B, PIK3C2G, ABCA9, PCDHGA10, YY2, ZNF546, POU2AF2, KRT28, ZNF664, H2AC11, OR2A14, OR13G1, SPINK6, SUGCT, GRM3, RNF10, TM4SF20, OR52E5, OR1Q1, SLC22A10, IFNG, CNGB3,
PCDHA10, OR4K17, KAT14, TTC8, KDM4F, GSTM2, GOLGA8J, THSD1, MACC1, PDK4, PCDHAC1, CPA5, UNC13B, OR4N5, CYP7A1, FCER1A, CAPN13, OR4E2, DHRS2, PFAS, CLEC17A, OR4K2, OR4S2, PHOX2B, OR8G1,
OR8H3, HTR1F, MLST8, TM4SF5, TMPRSS11A, HFE, PCDHA9, JCHAIN, PLSCR5, ZNF879, SLC26A7, OR2AJ1, GFRA1, PCDHGB2, SDHAF1, TM4SF4, IFNA8, AKR1C1, OR4A47, TM6SF1, STATH, XIRP2, OR2D3, HLA-DQA2, IL21,
LECT2, DPPA2, MPV17L, WDPCP, FIBIN, CTLA4, RPGRIP1, PCDHA2, TAAR6, OPN3, CSN1S1, OR6K6, LRRC2, PRRG4, CLASRP, ZSCAN9, OR4K5, FOXR1, PAGE2, PCDHGA9, IFI44L, CYLC1, ACSM4, GJA9, OR10G8,
CTNNB1, OR7C2, BTN3A3, WDR76, MFAP1, OR9H1, ELMO2, RBM7, DKK2, SPDYA, DDX19A, GALNT1, ARTN, SERPINI2, AKR1E2, PLA2G4C, PTHLH, RBMXL2, XCL2, COL4A5, CLEC4G, HSFY2, GOLGA8B, TCEAL2, TARP,
OR8K5, OR2J3, OR5L2, PSMA7, VAPB, MYLK4, KANSL1, OR11H1, OR11H12, COL28A1, OR5D14, SSBP1, PROC, TNFRSF19, GUCY2D, NBPF8, GAPT, NPIPB7, PRDM9, MAPK7, CD4, ABCA6, RBM44, FCGBP, BAX,
PFDN4, ZEB2, TAAR8, RNF114, ABCB1, OR10A7, SMARCAD1, LPA, BRIX1, MUC4, ACER3, KLHL41, SSU72L3, GABRA1, ZC3HAV1, SPAG1, CEACAM21, IL36RN, PLPP6, IGIP, TMEM98, KDM3A, NDUFS4, OR2G6, TMEM202,
CNTF, DNAAF4, AASDHPPT, RXFP2, TDRD15, SNX2, SPRY1, SERPINA9, GLRA2, DMXL1, MROH9, NOX3, TAAR1, KIF3B, GFRAL, ZNF620, ZNF619, ARMH3, MAGEA8, REDIC1, TP63, OR6C2, DEFB131B, IFNB1, LAMP5,
DRICH1, MYH1, PCDHB6, COBLL1, CHD1L, TUBGCP5, OR2G3, TAF11L12, LY6G6F, APOL6, OR51E2, OR51C1, ST3GAL4, MRNIP, ANO5, KCTD4, PTRH2, LONP2, UBE2NL, OLR1, OR11H4, OR5K4, SH2D3C, ZRANB1, SERPINB3,
ASB15, PNLIP, OR1B1, SMCO3, SSU72L5, LYG2, ZNF536, CR2, KRTAP20-2, DSG1, PPP1R3A, TMPRSS11D, FBN2, OR10Z1, PAPPA, AMY2B, BORCS7, PSMB2, TAS2R16, TNFAIP6, SCPPPQ1, ASB11, SNRNP48, RERGL, PLGLB2,
CREB5, SMR3A, LRFN3, BICRAL, DDX60L, LRRTM3, CEP290, TLR1, CSNK2A2IP, PRR27, PTPRQ, FBXO28, KYNU, PCDHA3, PCDHA1, H2BW2, MSANTD3-TMEFF1, OR8H1, OR4Q2, CLCA1, TRIM55, MSANTD5, OR5T3, LIPH, SPATA9,
CDH19, TCEAL1, IFNE, MYH10, MBOAT4, ECM2, TRHDE, CALHM4, PRDM7, COL10A1, TTC39C, SLF1, KIF2B, ADH1B, OR2B6, ALOX15B, GEMIN2, MMP10, SOSTDC1, IL12RB2, COL4A6, MYH8, IFNA21, CPHXL, ANO3,
ZNF160, PKD2L2, PAGE2B, EXTL3, FAM246B, OR6Y1, VAMP7, SPOCK1, TATDN3, PCDHB2, TMPRSS11B, OR4B1, EVI5, THBS2, OR2K2, EXOSC3, EMX2, IKZF3, FKBP1B, WDCP, TEX101, RAB37, B3GNT6, TARM1, SLC7A13,
MED12, FMO4, EEF1A1, TOR1AIP1, PLPPR2, CD83, OR2T3, OR5D16, ZNF221, ZNF750, FAM240A, CDC73, LSM6, MIPEP, ADH7, MFN1, ZFAND2B, ANKUB1, LRRC37A2, MC2R, ZNF675, IGSF6, SLCO1B1, PARP15, IFNA7,
IFNA14, RYR1, MRPL37, SCHIP1, HAPLN1, RNF8, CGGBP1, CXCL13, HTR3B, OR6C68, ULBP2, PORCN, VTA1, IFNA1, RHAG, IL9, FASLG, KLF5, ZNF880, OSTN, APOL3, STX11, GPR21, PPP1R15A, PKD1L2,
IFNA17, SMAD1, JHY, RSPH9, CSTL1, CRIPT, NUP35, BCHE, TRIB3, B3GNT4, GJA8, LRIT3, TULP2, MRS2, CLDN6, GARIN6, DEFB107B, IGFL2, VWA2, PAGE5, PCDHB1, DNM3, EPGN, OR5B3, ZNG1E,
METAP2, KGD4, MS4A1, OR13D1, GJE1, PLG, COLEC10, OR2M2, KIAA0586, DEFB131A, POLR1E, TAS2R20, AMPD1, OPN5, LRRC69, CD163, CCDC74A, KRT20, POU1F1, RFC3, PMP2, PBOV1, IZUMO2, CLDN12, SLC14A2,
OR1R1, CNIH4, ADAM28, ZBTB33, CXCL11, IYD, TMIGD3, AGFG2, INTS6L, SUPT20HL1, TAF5, TLR6, AKR1C4, FGF12, DPP10, FBF1, SERF1A, SERF1B, A4GNT, S1PR1, ERMN, GABRA2, PDK2, CEP44, DDX18,
RMDN1, SCML4, MANBAL, SYT1, AMTN, IFIT3, MMP13, CD53, ATG10, OR5D18, TMEM39B, ESD, EFCAB3, PXYLP1, SLC2A11, RPS24, INPP4A, BAZ2B, FAR1, CYP4X1, SLC22A1, ZC2HC1B, NLRP12, ZBBX, OR1C1,
CFHR5, FBXW10, TYRO3, NPIPB11, GXYLT2, GLMN, SERPINB4, DPYD, ZNF383, TLR7, SSB, KRTAP5-2, DNAJC8, OR2L8, NAP1L5, FAM227B, TMPRSS2, SLC35F4, LIPM, RGPD8, GPRC6A, ERICH2, TCEAL6, SASS6, WFDC11,
ZIM3, OR4F17, FKTN, CFAP299, BBOX1, OR5M3, OR6C65, ARMCX3, LRRC31, LRRC17, HSD3B2, IARS1, KRTAP2-2, TMEM52B, GABRR2, GALNT3, PCDHA7, SPINK1, ZNF705G, RNASE6, LRTM3, OR8K1, OR10A2, GEN1, OR10C1,
OR5H1, OR10A3, CT83, AGR2, PCDHB12, CD40LG, WNT16, BCO2, NREP, RFTN2, MRPL54, DTX4, OR2T10, PTPRC, CCR2, RBM11, KRCC1, SMR3B, OR2T5, SERPINB8, EFCAB9, EID1, SLC45A2, EXO5, APOOL,
TMED9, SSR3, CALM1, DOP1A, OR13A1, SELENOI, MUC7, FABP2, CARD8, VN1R1, OR2A12, PCDHGA6, RPL38, KRTAP9-1, RPTOR, FPGT-TNNI3K, CASP12, SMIM19, GLYATL3, OR2AK2, LRRC39, COPS3, OR14K1, SLC38A11, DNAJC12,
DSPP, KRTAP15-1, RBL2, CABS1, ATXN7L3B, ACOD1, TAB1, OR4D11, PI16, SCN1A, RAB14, CD163L1, GOLPH3L, PI4K2A, DSCAM, SPX, KRTAP21-2, SWT1, CDSN, HNRNPH1, PPP4R4, CLCA4, MARCHF7, GID8, SSBP3,
OR5B12, OR4C15, FOXG1, CELF5, NT5E, KRTAP20-4, GPT2, COL5A2, MGAM, NLRP4, PCDHB15, DYNAP, CACNG8, NF2, DNAJB13, OR4N4C, NANS, GALNTL6, OCLN, CCDC116, KCNJ15, MIA3, MAPRE2, OR1A2, SSU72L6,
SKAP2, TRIM51, TMLHE, PMEL, SDC2, CYP4B1, ANKRD33, PDE8B, PTP4A1, SLCO2B1, ATF7, KDSR-DT, PCDHGB7, BNIP3L, ASCL3, TBR1, KCTD15, GOLGA8S, GOLGA8F, TPCN1, DRC10, CLEC10A, MEI4, TANK, OPRPN,
LRGUK, SPATA31D4, SPATA31D3, CTAGE8, CD2, SLC71A2, B3GLCT, SMTN, GPA33, ZNF280A, SMYD1, ARK2N, CABIN1, SLCO1B3-SLCO1B7, SGCG, HEPH, COQ8A, MAT2B, NUBPL, OR4D9, IRF1, BMAL1, TAAR9, DMTF1, UBN2,
LIPF, PAPOLG, RAP1B, EIF3C, PKN2, OR4Q3, CTAGE15, PDHA2, TRAFD1, CATSPERB, IL22RA2, CUBN, RPL23A, CXCL8, OR4F15, DAOA, PEX11G, ZMPSTE24, KRTAP21-3, LARP1B, EFCAB11, TDP1, ZNF90, MYCT1, CCDC70,
SLC25A38, NFKBIZ, OR1I1, POU3F4, OR52I1, HOXD11, CAPNS1, HLA-DQB2, GRAMD2B, SGF29, WDR41, SLAMF7, POP5, STARD3NL, DMRTB1, COL14A1, MBD3L5, PCDHA6, OR10W1, PDXDC1, RPS26, PRAMEF9, NRP2, PABPC3, REG3G,
PALMD, ARSH, NEO1, UGT2A2, SLC15A5, DDR1, DHDDS, PLA2G4A, NYAP2, REPIN1, AGR3, DEFB119, BOLL, PNLIPRP3, CRISP1, SAMSN1, USP25, KRTAP3-2, GLYATL2, TXLNB, ZNF500, SF3B2, CASP5, OR2T12, ATP6V1G3,
SPRYD4, CNTNAP4, TNFRSF11B, CFI, CDKL4, PTCRA, FNDC7, PPIP5K2, GIN1, ZNF585B, OR10G7, PYDC2, LGALS3, SNX31, APBA2, OR5A2, LRRN3, TMED7-TICAM2, AFF1, SCN3A, CUTC, ALMS1, KLHL8, UNC5D, OR4C13,
OR56B1, CHURC1-FNTB, POT1, GYS2, NECAP1, EDA, GLRA3, OR14C36, RGPD1, F11R, OR4C3, OR8J1, PMPCB, MOG, RUNDC3B, KIFC3, GIPC3, GPR85, FANCL, MARCHF2, GCM1, BCAS4, IFI44, UGT2B11, CSTF3,
SLC25A46, OR5W2, TRPC7, MAGEB10, TUBAL3, GPR18, CFAP126, ABCG1, SAMD15, RGS1, ANGPTL1, PCDHB4, ENPP4, DSG4, TRIM43B, PPARG, NPIPB12, UBQLN2, SARS1, HEPN1, SMG8, POLR2K, PCDHGA7, HELT, ASDURF,
TMEM150B, TDO2, DYRK1A, ZNF800, FSD2, ZNF30, CPLANE1, PAFAH1B1, KRTAP20-1, MYH2, OR51F2, FAM47C, OR6F1, DNASE2B, DHRS9, EAPP, DTNA, OR4K1, NPFFR2, IMPG2, BCL11B, CNKSR2, DDX56, ECT2L, SLC52A1,
SPATA21, P2RY10, OR5H15, GPR52, BMP10, PARN, CNDP2, OR2A25, IRAG2, TMEM191B, ZNF224, OR5I1, EIF4EBP2, ATP5PB, RGS21, ATMIN, RGS20, UPK1B, OR5P3, GRIA1, PLEKHG7, FAM47B, BRPF3, CCDC172, TRIM22,
PRL, ROS1, PPM1A, LCOR, KERA, LPL, ARHGEF18, TRMT13, DACT1, OR10H4, PCDHB11, CD37, MRGPRX4, TGFBR3, RNF138, RXFP1, SMIM10L1, ABHD10, ADGRL2, OR5H6, CLDN20, TRIM43, TNKS, UGT2B7, CARD6,
TRIM39, AFTPH, KCNS1, SEC23A, MYRIP, MUC15, TEX13D, OR2M5, FRRS1, CFAP206, DTWD1, SPINK14, NXPE4, OGN, GOLGA1, CDRT4, SLFN5, GTF2E1, WDR49, PELI2, NTMT2, FUZ, EFCAB13, NEU3, HVCN1,
KRTAP13-3, PTPMT1, MMP7, TRIM24, GMNN, SNX24, C3AR1, ZNF484, GPC6, CYB5R2, TCTN2, IDS, TNIP3, SPINK13, IAPP, MIER3, ZNF527, ANGPTL3, CASP1, SIRPG, LCE3C, GARIN4, OR4C16, HEPACAM2, ATCAY,
CCN6, STAT1, NUDT4B, ZC3H15, BTN3A2, OR52P1, OXSM, ANTXRL, MRPL47, NDUFB5, GPR15, ARHGAP8, ZNF84, SAMD9L, SLC5A4, AMHR2, RPA3, ZNF623, PTPRU, CALCRL, PPDPFL, AGTR2, MUC19, OR12D2, ZP2,
RAB3C, SPART, MYL1, RPGRIP1L, OR2J2, SRPK2, SRFBP1, DHX16, AWAT1, PPP1R1C, UTP14A, EPHX4, ASMT, WFDC10A, ZNG1F, P4HTM, OR56B4, GZMK, DMAP1, BLID, KLRC1, KRTAP7-1, OR10G4, CLNK, HOXA6,
NSRP1, PCDHGA1, GKN2, ITIH2, MAB21L3, OR52E1, CDH10, RAB18, NCR3LG1, MOGAT1, NACA, PDHX, ZNF217, AAR2, PLA2G1B, OR51T1, ZNF430, ISG20, C4BPA, LPAR4, B3GALT5, SIRPD, ADAM18, OR52H1, COPS4,
F13B, LIN7B, TNFSF13B, ATG4D, OR51L1, HOXC6, LRIT2, TMED6, TLR8, IL18, TUBD1, AKNA, H2BC4, NAALAD2, CLEC1B, GPR87, PCDHGB5, ARHGEF2, OR4N4, SLC30A6, SIRT6, PET117, TRIM13, MARS2, PNKD,
MRPS35, BMPER, RPL4, IFNAR1, RBMS3, IL10RB, SLC22A9, TYW1B, SPAST, UGT2A3, ZNF114, HMSD, KIAA0408, MON1B, CLEC7A, FDCSP, TRPC1, PDCD6IP, CABLES1, DUSP19, FPR2, TAS2R39, OR51F1, FAM240B, BTK,
RPL36A, SEPSECS, OR2L13, OTP, RCOR3, SS18L2, CYTIP, L3MBTL1, NFIA, UPK3B, HAS2, ARMCX1, KLHL6, PBX1, XRRA1, SPCS2, HADH, IL17F, KRT26, CEP128, ZNF235, SH3BGRL, ARL4D, ZNF175, CCR8,
NIPSNAP3A, PGBD1, KLRC3, NDEL1, NFKB2, EZHIP, DEFB130A, KCNU1, OCIAD1, GNG5, TRIM23, ETAA1, EIF3B, OR7D4, AKAP12, RAB34, MISP3, SPATA7, NEIL1, OR5M9, SOAT1, GOLGA7B, IFT81, NAE1, NOX1,
MYPN, QSER1, ZPBP, KCTD5, TMEM101, TPD52L1, CDH26, OSTC, WDR11, RTL8C, ZNF561, FSBP, OR13C9, TMT1A, CRYGC, BAAT, ZNF804A, ASB14, SAMD7, SEH1L, CPNE3, SLC23A1, UBASH3A, NLRP2B, SLC31A2,
CACYBP, TNFSF8, SEC24D, ATG4C, ANKS1A, TAF11, PPP1R2C, SLC2A12, G6PC1, SH3YL1, EVA1A, KCNE2, TAX1BP1, TXNDC9, RASSF9, CCDC22, DTX2, IFNA5, RIPOR1, GLIS3, IFNA10, PI4KB, OR14L1, AP1AR, TMEM17,
CXCR1, MYL7, FOXN3, LIMS1, SRD5A3, OR5BS1, PRPSAP2, ERMP1, COQ7, STS, RIOK3, PCDHB14, ADAM21, SYNJ2BP, FLACC1, RPP14, HTD2, ADAMDEC1, RSBN1L, ZNF268, TPSAB1, FUT5, ZNF66, AP5M1, CLCN3,
PKIG, FAM110B, ITGA1, PELO, SEC24B, NELL2, XCL1, SLC34A2, FNBP1L, SLC13A1, DYNC2LI1, DDHD2, TMEM86A, PBRM1, VKORC1, ZFP69, FAM151B, TTLL3, CLPSL1, IFNAR2, GNAT2, ZNF117, ERV3-1, TTC36, OR5T1,
TRAPPC3L, UHMK1, ECT2, BABAM1, PMS2, INSIG2, CBY2, MRPS27, CDC14A, IFNA16, TBCA, PRR20E, RSPH4A, HAO1, TPD52, BRD3OS, DEFB128, DEGS1, CSDC2, CXXC4, NUDT15, ALPK2, SPINT1, OR2T33, TIMM9,
PFDN2, PHYHD1, TRIM77, PSMA6, MRLN, BSPH1, OR6N2, SAP30, CTSL, FIGN, OR4D10, TINAGL1, OR13C8, IL12B, EPB41L1, GPR42, ITFG1, GPNMB, SPATA31G1, GSTA2, RSPH10B2, NCOR1, UNC45A, TMEM71, DEFB130B,
RNF220, SNRNP70, RNLS, OMG, GRM7, NCAM1, OR4K15, AGTR1, GRIK5, KNSTRN, CDC42SE2, FZD6, INO80B, CRYGS, ZNF292, MAB21L2, BFAR, SNX12, TNFSF18, ZNF124, ZBED2, MALRD1, CPB2, TEKT3, NPM1,
ALDH3B2, ZAR1, CASQ2, KRT24, TUBE1, FKBPL, SULT1E1, FRK, GNE, CFTR, C1QTNF7, CEPT1, PEX7, PRKAR2B, C1QTNF1, RPN2, ATF7IP, TRIML1, CRYBG1, NR5A2, OR11A1, MICAL1, ARHGEF26, NLE1, KLHL12,
FAM13B, GALNT15, AARSD1, CDKN3, PRAMEF26, OIT3, MYO1A, TRPC6, TMEM219, KRT222, EVX1, KCNJ16, PCDHA4, EPG5, ZNF813, OR5K2, IL17RD, OR2B3, TSPAN3, OR52N1, OR2H1, OR4E1, DNAJC15, TOM1, COX16,
CISD1, AKAP7, ALAD, CACNB3, FSHB, SCAND1, FMNL1-AS1, ZBED8L, TMEM207, GDA, CAVIN4, SNTG1, SPDYE11, SPDYE12, PACRGL, MPG, OR2T8, DHX40, MBD3L2B, KRTAP6-1, RUBCNL, OR2T1, DUXB, OR8B12, SEPTIN2,
MAP1LC3C, PTPRB, OR4A5, TAS2R7, GTPBP2, CENPI, IQCF2, NOTO, PSMD7, TRIM60, INPP1, HHAT, TAF11L11, PPP1R10, RBAK-RBAKDN, ZNF43, TRIM6-TRIM34, TRIM49C, ZCCHC13, OR5J2, CCDC47, PRKAR1A, UTP20, PPT1, OR2F1,
ESR2, RPA4, LRRC9, ZNF735, SLC16A7, IFNK, TAFA2, PRKD1, SUN3, ANKRD22, PPP1R11, UGT3A1, ZBTB8A, OR8A1, OR11H7, DGUOK, ISY1-RAB43, FAABTP, GRPR, OR2B2, PCDHGC3, NEIL2, DEFB134, MYOM1, KRTAP19-7,
KRTAP1-4, PCDHB13, RERG, ABCA13, MYH13, OR6C70, OR9I1, KIFAP3, GALNT5, HEMK2, SLCO1C1, TMEM88, NNT, CEP97, STRIT1, LYRM9, DCP1A, LCMT1, STAM, TRIM39-RPP21, COX4I1, STK31, CHCHD2, ZNF17, RPL21,
CD69, C1GALT1C1, OR8U3, OR5AC2, PRCP, CD84, FOSB, RNF212B, SYT4, GLIPR1L1, PCDHB16, COIL, SH3BP5, CAV2, NUP205, LILRB1, PCED1B, GRHL3, TRO, ZNF354C, TGFBR1, HNRNPA1L2, PTCHD4, F9, OR5F1,
OPRM1, CLCC1, EXOC4, REP15, DEFB107A, KRTAP20-3, LOC105378220, SATL1, ZNF711, MAP4K4, REG4, RETNLB, KRTAP19-6, RPS6KA6, SLC2A2, ADGRL3, CSTA, ANAPC16, FFAR2, PLAAT1, SLC11A2, HGD, TERB2, TSHB, SPRR3,
OR52J3, BANF2, PRSS38, POU6F2, PEX5, EED, GCG, PCDHGB4, CDK8, OR56B2, ZNF85, DAPK1, ZUP1, M6PR, FSHR, SERPINB13, HTR3A, KRTAP19-1, KRTAP10-11, METTL2B, ZEB1, PTX3, TNFSF15, CDPF1, GTF3C6,
LUM, PRKCB, NBPF4, TNFRSF1B, DCAF13, NANOS1, DEFB103A, IFNL1, CTIF, TMEM126A, TMC1, TEK, FGF7, SREK1IP1, TCEAL4, TMPRSS4, BCKDK, CPE, SEC61A1, CABCOCO1, GORASP2, TAFA4, CTSC, PCDHGA3, KRTAP23-1,
SPATA31C1, SPATA13, NPIPB3, NPIPB4, PTPN2, LAIR1, MPZ, SCG5, MPP4, GNG11, FLG2, BEST3, OR5V1, CP, PGM2, FAM222A, SERPINB12, DAW1, ZNF317, TUBGCP4, OR5M1, MYH15, CDKAL1, TTC5, CLEC2D,
PHEX, HMOX2, MMRN1, C1D, SNRNP35, AP3S1, DIABLO, STK17B, OR14A2, ACTR6, ZKSCAN2, ST8SIA3, MUC20, TRAT1, OR52D1, ACSM6, CASR, NOX4, MYL10, OVCH2, CDH15, PLEK, CBLN2, PRH1, TAS2R14,
NECTIN4, KIF20B, FBXO25, TMA16, NTNG2, SIL1, NXT2, GPATCH1, GCNT3, ZACN, ZBTB10, PARPBP, NUP37, PRDX5, OOSP1, DEFB110, MFSD11, HAVCR1, RPE65, ETNK1, AGMO, SERTM2, OR52B4, LMNTD1, UBAP1L,
STAT2, TOMM20L, COQ5, SLC18A1, CSRNP3, COMMD4, CREB3L1, CRIPTO3, CTNNA1, DSG3, EMB, PHF24, RBP7, PLPBP, HTR4, PBLD, ATP6V0A4, ARHGAP11A-SCG5, METTL17, ATAD1, TUSC3, OR11H2, TENT2, PIWIL3, WASH8P,
MECR, NENF, RHBDD2, STT3A, XRCC5, CAPSL, AGGF1, FMO1, RDH8, CSNK2A3, CNOT6, MRPL40, IL13RA2, LRRC66, CXCL10, CA1, SUCO, STOML3, ESCO2, OAS2, CDCA4, FANCG, SEMA6A, SPRR2F, GPR107,
TMEM186, OR8J2, AOX1, ATL1, SLC9A9, GLCCI1, HSD17B6, RDH12, DPY19L4, TRIM59, EQTN, RRAS2, RAB11A, SC5D, RACGAP1, ADRM1, TIMELESS, HIVEP2, MAGEA4, NECTIN3, COLGALT1, RBSN, FBXO16, ANKRD24, IBA57,
TAF7L, UNC93A, SPARCL1, NUSAP1, PPIG, CCL18, DUXA, TAFA3, SIN3A, UQCC3, DCD, ZNF181, ABT1, KRTAP6-2, THSD4, KCNJ2, OSBPL1A, SMAD9, ZNF554, NMT1, YPEL2, LRRK2, PRAMEF7, ZDHHC23, SLC28A2,
STIM1, ZNF451, HJV, PCDHB5, APOH, GSTA1, SQOR, TNRC18, RTCB, SPO11, IFI27L2, RBL1, HMGN5, PSMC1, CNPY3, LDHD, LYPLAL1, KDM2B, INTS8, LY6G6F-LY6G6D, PACRG, OR2W1, IGSF23, NAB1, MLIP,
BMP4, OR4A16, CADPS2, CWC22, STAP1, GARS1, ACAD10, C6orf89, OR51M1, LIX1, OR6C4, DPH2, ARL13A, RTL9, SMC4, SLC35A3, OR4C46, KRTAP19-3, UGCG, CCDC81, DIRAS3, NMBR, GPC5, FIGNL1, TPH1,
POLR2G, USP5, NME1, SIRPA, OR13H1, PERP, PDE7B, GLB1L3, MAGEB3, CAPNS2, FNDC4, MAP4K5, GET1, SBDS, NCOA7, OR52N5, UCK2, RNF32, FAM3C, SKA1, CCZ1B, PCDHGA11, RBM10, KCTD20, ECM1,
ADPRH, VEGFD, HOXC4, HTR1E, DORIP1, SHQ1, HIC2, MYL2, CFHR3, SMIM43, DNM1L, TIRAP, B3GAT3, NR2E1, MFAP3L, PARP11, FCAR, TTR, MTR, AK4, EXOC3L1, TBPL1, GHRHR, FCRL4, CYBRD1,
XPR1, TRIM51G, SDSL, FAM24A, AGBL3, SCAF11, SLC25A41, ZNF397, SCG3, MGAT4A, CIDEC, RNF43, CYP3A7-CYP3A51P, MIURF, OR4P4, MTRFR, RNASE1, FBXO8, SEC11C, IDO1, OR2T11, THEMIS, KRTAP3-1, UQCRC2, PXDNL,
ADAM7, CRACD, ARL8B, IFNA13, MBNL1, PPIAP39, KNG1, NIT1, FZR1, OLIG1, H2BC11, XRN2, SGPP2, SPATA31H1, SLC35F3, TSHZ1, CADPS, VDAC3, ASB9, SSMEM1, TMEM160, MAP3K4, VSIG1, BAALC, RNASE3,
PGAP1, EXOC1, LNC-LBCS, TAF7, ASB12, GNG2, CCDC15, PGLYRP2, ANKRD44, HSD17B12, KCNMB3, MORF4L2, PIN4, SEMA3C, PNN, CDH20, VDAC2, CD200R1L, UFC1, CYP3A5, PRPF38B, PRRC2A, MYOT, ICE1, GSDMB,
UQCRH, PM20D1, GSTM5, LRRTM4, RRAD, IQCJ, LBP, CDC20B, EIF3I, CRADD, SLC4A4, NEK1, OR6B1, ERI1, OR2B8, CBY1, BAG2, ABCG8, TRAPPC12, IFNA4, SYK, CTNNBL1, IZUMO3, TECTB, ZNF473,
RPL26L1, PCDHB7, COL6A3, TMEM179, CBFA2T2, TMSB4X, OR2AP1, ABCE1, NTRK2, PPP3R1, CHMP7, OR2J1, BTNL8, RHOU, GPHRA, SLC7A9, NDC1, TRPM8, LRCH3, AGK, PLCL1, RGS4, VSTM1, BIRC6, LRRC30,
SYNJ2BP-COX16, MKRN2OS, KCNJ8, PTPRM, FAM209A, METTL14, PREX2, DCN, FAM43B, FOS, RECK, CNNM1, PRPF18, ZNRF2, SUCLA2, NME5, CRB3, PPP1R42, SLC25A31, XRCC4, MACIR, CCDC196, GUCY2F, ZNF789, SNCAIP,
CD226, YIPF4, MS4A2, TIPE3, ZNF205, ARL14EP, NPIPB5, RAD52, TAF4B, DNTT, NDNF, MARCO, TMEM106B, SMC5, SAC3D1, NAA35, PRRX1, FYCO1, TMEM192, LRP10, UGGT1, PLEKHM3, SLC4A5, RRS1, CFC1,
AIMP1, VPS35L, ABCB5, ZMIZ2, GCNA, SMPDL3B, RIMBP2, PLIN4, DYNLT5, CNTN5, FMO5, CPNE2, STEAP2, ZFP1, ZSCAN26, GGA2, SLC25A36, SPDYE13, NCMAP, LGALS8, PGM1, PRC1, NKAPD1, ZNG1B, TMEM209,
PSMD8, KRTAP9-8, VCAM1, COG6, ZNF705A, COMMD5, MRGPRX3, RFPL4B, IFI16, PLAAT3, NXF3, IFNA2, DNAJA1, APTX, SLC35C1, HSD17B13, FTO, CAMLG, FASTKD1, CASP10, GPR34, SCYGR2, COL4A4, HTR3C, STK11IP,
ZNF431, ITPRID1, EXT2, CTTN, E2F5, TMTC3, ARG2, KLRC4, PPP6R3, ZNF112, GSTO2, NAA15, AKR1C3, TAS2R1, MRFAP1L2, SLC40A1, ZFP2, CCDC159, MPP7, ZNF687, RNF133, NLRP8, ADAMTSL4, SPRR2B, PPARGC1A,
THG1L, OR5AN1, NR2F2, POLR3B, SPDYE17, LCE1E, LDHB, SACK1B, KLF7, DBF4, SLC25A40, BROX, CENPW, NME4, SOX4, GYG1, EFCAB5, GNG10, MYO1B, CCDC82, HECTD2, LOC100996750, TOM1L1, THEM4, SMLR1,
CXCL9, CPA2, KCTD6, CCDC126, SELENOP, SLX4IP, CLEC4M, KLHL32, UBR3, TMEM170A, HTR2A, CSGALNACT2, EIF1, FAM204A, IL26, CROT, SPATA31D1, KRTAP4-8, PTPN21, PLEKHA2, RFC5, SMNDC1, OR1S2, IL34, KRTAP6-3,
SPACA4, KCNJ1, KRTAP2-3, MDFI, ZNF366, SIDT1, ALKBH8, RHNO1, KLHL5, ZNF396, ZNF728, GPX8, ZKSCAN3, PIK3C3, TMPO, CTPS1, NBPF12, RPL35A, ARID1B, STRADB, PIAS4, OR51V1, CAAP1, ASCC3, SGK1,
MROH2B, LRRTM2, DDX60, RTF2, CLDN14, G2E3, SLC9B2, GPR6, LEKR1, GASK1A, CFAP54, GOLGA8Q, ZNF157, OOSP4B, PCDHB9, CPNE4, MUC22, MCCC2, EIF2S3, ACMSD, SAYSD1, ZNF227, PLEKHF2, RXRG, KRT25,
CWC27, SPRR2A, DYNC2H1, ZYG11A, AARS2, TTLL7, HMGCLL1, PSMA3, OR8G3, ZFX, SFI1, PCYT1B, DHX36, BNIP5, TCHHL1, PLEKHO1, RRM2, MS4A6A, S100PBP, OR10A4, COL9A1, LOXL2, MTFR1, SYAP1, LMAN1L,
MRPL1, PMCH, CTSS, CLEC4A, MOV10L1, PLBD2, B4GALNT2, CTSO, COMMD3, RAPGEF4, GMCL1, DIAPH3, COX7A2L, ARHGEF11, CDC5L, RAB33B, SPINK5, MOBP, SPMAP2L, RHBDL2, MS4A3, PRSS58, AGO3, CST9L, SLC4A1AP,
SYNPR, DCAF7, TBK1, CELF2, AKNAD1, CNGA3, KRTAP4-3, GMEB1, LEAP2, TSG101, BLOC1S5, AGFG1, PLAC1, CXXC1, WAC, PM20D2, ZNF578, VHL, LGALS1, KMO, FABP12, CRNN, SGCZ, NUTM2G, ANKLE1

Link: https://ncbi.nlm.nih.gov/gene/5626
